Organism: Homo sapiens
Source: MSigDB 2026.2.Hs, GO molecular function

Members (12):
- RBBP8 (RB binding protein 8, endonuclease)
- ERCC1 (ERCC excision repair 1, endonuclease non-catalytic subunit)
- ERCC5 (ERCC excision repair 5, endonuclease)
- ERCC4 (ERCC excision repair 4, endonuclease catalytic subunit)
- RAD50 (RAD50 double strand break repair protein)
- DCLRE1C (DNA cross-link repair 1C)
- XRCC1 (X-ray repair cross complementing 1)
- ASTE1 (asteroid structure-specific endonuclease 1)
- SND1 (staphylococcal nuclease and tudor domain containing 1)
- MRE11 (MRE11 double strand break repair nuclease)
- SETMAR (SET and mariner transposase domain methyltransferase)
- BIVM (basic, immunoglobulin-like variable motif containing)

Gene list: GOMF_SINGLE_STRANDED_DNA_ENDONUCLEASE_ACTIVITY
single-stranded DNA endonuclease activity
Exact source: GO:0000014
